Organism: Mus musculus
Source: Mouse Genome Informatics, Mammalian Phenotype annotations of single-gene genotypes

Genes whose perturbation gives this phenotype (4):
- Agtr2 (angiotensin II receptor, type 2): Agtr2<tm1Tin>/Y PMID:9551401
- Dnase1 (deoxyribonuclease I): Dnase1<tm1Tmo>/Dnase1<tm1Tmo> PMID:15647342
- Nox4 (NADPH oxidase 4): Nox4<tm1Syb>/Nox4<tm1Syb> PMID:33086058
- Sh3yl1 (Sh3 domain YSC-like 1): Sh3yl1<tm1Syb>/Sh3yl1<tm1Syb> PMID:33086058

Further genes annotated to more specific terms (6):
Smad3, Thbs1, Dapk1, Sostdc1, Wdr83, Parp1

Phenotype: decreased kidney apoptosis
decrease in the number of cells of the kidney undergoing programmed cell death
Identifier: MP:0011371
Parent terms: is a decreased apoptosis; is a abnormal kidney apoptosis
Child terms with annotated genes: decreased renal tubule apoptosis (8)
